# Superficial spreading melanoma

Organism: Homo sapiens
Source: Enrichr library Rare Diseases AutoRIF Gene Lists
Set type: genes associated with a disease
Resource: https://amp.pharm.mssm.edu/geneshot/

Genes (189):
ADAM10, AFP, AGO2, AKT1, ALDH7A1, ALK, ANK3, APC, ARMC10, BAD, BAK1, BAX, BDNF, BOK, BRAF, BRCA2, C2, C3, C4A, C4B, CAB39, CARS1, CASP3, CASP6, CASP8,
CCN2, CCND1, CD163, CD1A, CD34, CD4, CD44, CDC7, CDK4, CDKN1A, CDKN1B, CDKN2A, CEACAM1, CEACAM5, CEP43, CFLAR, CIP2A, CTAG1B, CTNNB1, CXCR4, DAO, DCN, DDR2, DIS3, DMD,
E2F4, EGFR, ERBB2, FABP7, FADD, FAS, FASLG, FGF2, FGFR3, FOXP3, G3BP2, GALNT7, GALT, GAN, GEM, GNA11, GNAQ, HECA, HES1, HLA-A, HLA-B, HLA-C, HLA-DRB1, HRAS, ICAM1,
IDE, IRF1, IRF2, IRF4, ITCH, KARS1, KIDINS220, KIR2DL1, KIR2DL3, KIT, KRAS, KRT1, KY, LAT, LGALS3, LMAN1, LPO, LUM, LYN, MAG, MAP2, MC1R, MCC, MDM2, MDM4,
MIA, MIB1, MIB2, MITF, MKI67, MLANA, MMP15, MMP16, MMUT, MOS, MT3, MTAP, MVD, MYB, MYC, NES, NF1, NME1, NMS, NODAL, NOTCH4, NPY, NQO1, NRAS, NTRK1,
NTRK2, NTRK3, P2RX7, PALM, PAM, PAX3, PCNA, PDGFRA, PGF, PIGF, PIK3CA, PIP, PLA2G6, POLE, POLK, POMC, POR, PRAME, PREB, PRKCA, PRKN, PROM1, PTEN, PTGS2, PTPN11,
RACK1, RET, RHO, ROS1, RPE, RPS6KA1, RREB1, S100A4, S100B, SACS, SEC23IP, SF3B1, SKP2, SLN, SOX10, SPPL3, STAG2, STAR, STK11, TAFAZZIN, TERT, TET2, TFAP2A, TFAP2C, TNF,
TP53, TPM3, TRAF2, TRIM63, TTC4, TYR, USO1, VCAN, VDR, VEGFA, WT1, YAP1, ZEB2, ZNF668
